Hematochezia
Homo sapiens, DisGeNET, curated associations

UMLS: C0018932
Class: Disease or Syndrome

Associated genes (4):
- APC (APC regulator of Wnt signaling pathway): score 0.40; CTD; 1 papers
- AVP (arginine vasopressin): score 0.30; CTD; 1 papers
- CSF2 (colony stimulating factor 2): score 0.30; CTD; 1 papers
- LTF (lactotransferrin): score 0.30; CTD; 1 papers
